Set: chaperone mediated protein folding requiring cofactor (GO:0051085)
Species: Danio rerio
Database: FishEnrichr library GO Biological Process 2018
Set type: genes annotated to a Gene Ontology biological process

Genes (17):
hsp70l, hsc70, hspa9, hspa13, si:ch211-199o1, dnajb13, hspa5, hspe1, hspa8, zgc:122979, si:dkey-4p15, dnajb5, dnajb1b, dnajb1a, dnajb4, hspa14, hsp70
